Organism: Candidozyma auris
Source: Gene Ontology annotations
Aspect: molecular function
Evidence codes: IEA electronic annotation

Genes annotated directly (1):
- B9J08_000432: enables, IEA

GO term: ribosomal protein S6 kinase activity
Catalysis of the reaction: ribosomal protein S6 + ATP = ribosomal protein S6 phosphate + ATP.
Identifier: GO:0004711
Parent terms: is a protein serine/threonine kinase activity
